Organism: Mus musculus
Source: Gene Ontology annotations
Aspect: biological process
Evidence codes: IBA biological aspect of ancestor; IDA direct assay; IEA electronic annotation; IMP mutant phenotype; ISO sequence orthology; ISS sequence or structural similarity

Genes annotated directly (14):
- Agtr2 (angiotensin II receptor, type 2): involved in, IDA PMID:17000928
- Apoe (apolipoprotein E): involved in, IEA; ISO
- Atp2b4 (ATPase, Ca++ transporting, plasma membrane 4): acts upstream of negative effect, ISO
- Cd36 (CD36 molecule): involved in, IEA; ISO
- Gucy1a1 (guanylate cyclase 1, soluble, alpha 1): involved in, IEA; ISO
- Gucy1b1 (guanylate cyclase 1, soluble, beta 1): involved in, ISS; IEA; ISO
- Ins1 (insulin I): involved in, ISO
- Ins2 (insulin II): involved in, ISO
- Kcnc2 (potassium voltage gated channel, Shaw-related subfamily, member 2): involved in, ISS; ISO
- Nos1 (nitric oxide synthase 1, neuronal): involved in, IBA; ISO
- Nos2 (nitric oxide synthase 2, inducible): involved in, IBA
- Nos3 (nitric oxide synthase 3, endothelial cell): involved in, IBA
- Prkg1 (protein kinase, cGMP-dependent, type I): acts upstream of or within, IMP (occurs in aorta smooth muscle) PMID:15483626; IMP (occurs in intestine smooth muscle) PMID:15483626
- Thbs1 (thrombospondin 1): acts upstream of negative effect, ISO

GO term: nitric oxide-cGMP-mediated signaling
An intracellular signaling cassette in which the signal is passed on within the cell by nitric oxide (NO) activating soluble guanylyl cyclase (sGC). Includes synthesis of nitric oxide, guanylyl cyclase activity, and downstream effectors that further transmit the signal within the cell following activation by cGMP.
Identifier: GO:0038060
Synonyms: canonical nitric oxide signaling; classical nitric oxide signaling; nitric oxide-cGMP-mediated signal transduction; nitric oxide-cGMP-mediated signaling pathway; nitric oxide-cGMP-mediated signalling pathway; NO-cGMP signaling pathway
Parent terms: is a intracellular signaling cassette
